Set: AFF4
Species: Homo sapiens
Database: Enrichr library BioPlex 2017
Set type: proteins that physically interact with the named protein or belong to its complex
Resource: http://bioplex.hms.harvard.edu/

Genes (19):
EPB41L5, CAMKV, MDK, CCNT1, PIP4K2A, EAF1, CCNT2, FAM9A, ELL2, ELL, CDK9, HEXIM1, PES1, PBX2, ARRB2, ELL3, DENND2D, RSBN1, EAF2
